# BL6311 (ELL)

Organism: Homo sapiens
Source: Harmonizome dataset NURSA Protein Complexes
Set type: protein complex
Association: protein-protein complex associations by identification of protein in complex recovered using IP-MS
Measurement: protein complex by immuno-precipitation followed by mass spectrometry

Genes (202):
ABL2, ACTG1, ACTG2, AFF1, AFF4, ANLN, ANXA2, ATAD5, BAIAP2, BBX, BLM, C1orf226, C4B, CCAR2, CCDC6, CCT2, CCT3, CCT4, CDK9, CEP170, CHD4, CKAP5, CLASP1, CLASP2, CNOT1,
CNOT7, COIL, CPOX, CTNND1, DAB2IP, DDB1, DDIT4, DDX17, DDX19A, DDX3Y, DDX46, DDX5, DIDO1, DNAH5, DOCK1, DOCK2, DOCK5, DSP, EAF1, EEF1A1, EEF1A2, EIF4A2, EIF4A3, ELL, ELL2,
ELMO2, ELMO3, ELOC, EWSR1, FIP1L1, FLYWCH1, FNBP4, GAPDH, GTF2I, GTF3C3, H2BC10, H4C1, HCFC1, HDLBP, HLTF, HMGB1P10, HNRNPA1, HNRNPA2B1, HNRNPH1, HNRNPK, HNRNPM, HNRNPR, HNRNPU, HSD17B4, HSP90AA1,
HSP90AB1, HSPA1B, HSPA1L, HSPA2, HSPA5, HSPA6, HSPA8, HSPD1, IGFBP3, INTS1, INTS4, IQGAP1, KIF23, KIF2C, KIFC1, KNSTRN, LIG3, LMNA, LMNB2, LMO7, MAD1L1, MAGED2, MAP1S, MAP4, MAP7,
MATR3, MCM2, MCM3, MCM4, MCM6, MDC1, MELTF, MLH1, MLLT1, MLLT3, MSH6, NDRG1, NFRKB, NOLC1, NONO, NR3C1, NUMA1, NUP107, NUP153, NUP160, PACS1, PARP1, PARP9, PATL1, PBRM1,
PCBP1, PCBP2, PCBP3, PDS5A, PHF8, PHGDH, POLDIP3, POLR1A, POLR2H, PRDX4, PRKAR2A, PRPF6, PRPF8, PSPC1, RACGAP1, RAD50, RAVER1, RBM15, RBM25, RBM39, RELA, RFC1, RFC2, RFC3, RFC4,
RIF1, RNF220, RPL7, RPRD2, RUVBL1, RUVBL2, SAG, SAMD1, SCRIB, SEPTIN7, SEPTIN9, SFPQ, SIN3A, SLTM, SLX9, SMARCC2, SNW1, SP1, SPAG5, SYDE1, SYMPK, SYNGAP1, TARDBP, TBL3, TCOF1,
THAP12, TJP1, TJP2, TLE3, TOP2A, TPX2, TRIM21, TRIM28, TRMT1, TUBA1C, TUBA3E, TUBA4A, TUBB, TUBB2A, TUBB4B, TUBB6, TUBB7P, U2AF1, UBA52, UBR5, UBTF, VASP, VIM, WDR36, WDR37,
YWHAG, ZFP36
